Organism: Homo sapiens
Source: Orphanet rare diseases and associated genes

Associated genes (1):
- RYR2 (ryanodine receptor 2): disease-causing germline mutation(s) (loss of function), PMID:33536282 PMID:38900490

Disease: Calcium release deficiency syndrome
Identifier: ORPHA:726788
Parent terms: is a Genetic cardiac rhythm disease
